# IL3-mediated signaling events

Organism: Homo sapiens
Source: Harmonizome dataset PID Pathways
Set type: pathway
Association: protein-pathway associations from curated pathways
Measurement: association by literature curation

Genes (26):
- BCL2L1 (BCL2 like 1)
- CEBPB (CCAAT enhancer binding protein beta)
- CISH (cytokine inducible SH2 containing protein)
- CNKSR1 (connector enhancer of kinase suppressor of Ras 1)
- CSF2RB (colony stimulating factor 2 receptor subunit beta)
- GAB2 (GRB2 associated binding protein 2)
- GRB2 (growth factor receptor bound protein 2)
- HDAC1 (histone deacetylase 1)
- ID1 (inhibitor of DNA binding 1)
- IL3 (interleukin 3)
- IL3RA (interleukin 3 receptor subunit alpha)
- JAK2 (Janus kinase 2)
- OSM (oncostatin M)
- PIK3CA (phosphatidylinositol-4,5-bisphosphate 3-kinase catalytic subunit alpha)
- PIK3R1 (phosphoinositide-3-kinase regulatory subunit 1)
- PIM1 (Pim-1 proto-oncogene, serine/threonine kinase)
- PRKACA (protein kinase cAMP-activated catalytic subunit alpha)
- PRKACB (protein kinase cAMP-activated catalytic subunit beta)
- PRKACG (protein kinase cAMP-activated catalytic subunit gamma)
- PTPN11 (protein tyrosine phosphatase non-receptor type 11)
- SHC1 (SHC adaptor protein 1)
- SRP9 (signal recognition particle 9)
- STAT5A (signal transducer and activator of transcription 5A)
- STAT5B (signal transducer and activator of transcription 5B)
- YWHAG (tyrosine 3-monooxygenase/tryptophan 5-monooxygenase activation protein gamma)
- YWHAZ (tyrosine 3-monooxygenase/tryptophan 5-monooxygenase activation protein zeta)

Link: http://public.ndexbio.org/#/network/c868db9f-6193-11e5-8ac5-06603eb7f303
